Organism: Caenorhabditis elegans
Source: Alliance of Genome Resources disease annotations
Evidence codes: IEA electronic annotation

Associated genes (1):
- dnj-13 (DnaJ homolog subfamily B member 13): implicated via orthology, IEA based on DNAJB4 (Hsa), SIS1 (Sce)

Disease: congenital myopathy 21
A congenital myopathy that is characterized by diaphragmatic weakness and spinal rigidity and that has material basis in homozygous mutation in the DNAJB4 gene on chromosome 1p31.
Identifier: DOID:0081353
Synonyms: CMYO21; CMYP21; congenital myopathy 21 with early respiratory failure
Parent terms: is a autosomal recessive disease; is a congenital myopathy; is a respiratory failure
